nicotinate-nucleotide adenylyltransferase activity
Drosophila melanogaster, Gene Ontology annotations

Catalysis of the reaction: nicotinate beta-D-ribonucleotide + ATP + H+ = deamido-NAD+ + diphosphate.

Identifier: GO:0004515
Synonyms: ATP:nicotinate-nucleotide adenylyltransferase activity
Parent terms: is a adenylyltransferase activity
Aspect: molecular function
Evidence codes: IBA biological aspect of ancestor; IEA electronic annotation; ISS sequence or structural similarity

Genes annotated directly (1):
- Nmnat (Nicotinamide mononucleotide adenylyltransferase): enables, IEA; ISS; IBA
